GO term: host-mediated suppression of viral transcription
Species: Homo sapiens
Database: Gene Ontology annotations
Description: A process in which a host organism interferes with, inhibits or disrupts viral transcription.
Identifier: GO:0043922
Synonyms: negative regulation by host of viral transcription; negative regulation of viral transcription by host
Parent terms: is a host-mediated perturbation of viral transcription; is a host-mediated suppression of viral proces
Aspect: biological process
Evidence codes: IDA direct assay; IMP mutant phenotype; NAS non-traceable author statement

Genes annotated directly (13):
- BRD4 (bromodomain containing 4): involved in, IDA PMID:17690245
- CCL3 (C-C motif chemokine ligand 3): involved in, IDA (occurs in mononuclear leukocyte) in interaction with taxon 11676 PMID:10841574
- CCL4 (C-C motif chemokine ligand 4): involved in, IDA (occurs in mononuclear leukocyte) in interaction with taxon 11676 PMID:10841574
- CCL5 (C-C motif chemokine ligand 5): involved in, IDA (occurs in mononuclear leukocyte) in interaction with taxon 11676 PMID:10841574
- HDAC1 (histone deacetylase 1): involved in, IMP in interaction with taxon 388796 PMID:16540471
- HMGA2 (high mobility group AT-hook 2): involved in, IDA PMID:17005673
- INPP5K (inositol polyphosphate-5-phosphatase K): involved in, IDA in interaction with taxon 10407 PMID:18774950
- JUN (Jun proto-oncogene, AP-1 transcription factor subunit): involved in, IDA in interaction with taxon 10633 PMID:2833704
- POU2F3 (POU class 2 homeobox 3): involved in, IDA in interaction with taxon 333760 PMID:14645924
- REST (RE1 silencing transcription factor): involved in, IDA in interaction with taxon 10298 PMID:17555596
- TARDBP (TAR DNA binding protein): involved in, IDA PMID:7745706
- TFAP4 (transcription factor AP-4): involved in, IDA in interaction with taxon 333760 PMID:14645924; IDA in interaction with taxon 388796 PMID:16540471; NAS in interaction with taxon 388796 PMID:7933101
- ZNF639 (zinc finger protein 639): involved in, IMP in interaction with taxon 11786 PMID:20484494
